Neural cells, Inner cell
Mus musculus, singleCellBase

Subtypes: Neurons; Neurons, vascular endothelium and the sensory epithelial cells
Papers: Cell Type-Specific Expression Analysis of the Inner Ear A Technical Report
Tissue: Inner cell

Markers, PMID 32579737 (1):
Itga6

Markers, PMID 32579737 (1):
Itga6
